microRNA set: negative regulation of interleukin-21 production (GO:0032705)
Species: Homo sapiens
Database: miEAA, GO Annotations mature

microRNAs (5):
hsa-miR-192-5p, hsa-miR-221-3p, hsa-miR-222-3p, hsa-miR-215-5p, hsa-miR-21-5p
